Fuchs heterochromic iridocyclitis
Homo sapiens, Enrichr library Rare Diseases AutoRIF ARCHS4 Predictions

Set type: genes associated with a disease
Resource: https://amp.pharm.mssm.edu/geneshot/

Genes (200):
CTSZ, FCGRT, ELF4, TAP1, WIPF1, EMILIN2, SLAMF7, BCL3, RAPGEF1, GPSM3, HCK, FCER1G, PLEKHO2, LAPTM5, EHD1, STAB1, CYBA, HLA-E, THEMIS2, CSK, HLA-DPB1, LSP1, ELL, AMPD3, HLA-DMA,
GRK2, EHBP1L1, SASH3, RAC2, CD86, TYROBP, GMIP, FMNL1, TMC6, PPP1R18, NINJ1, IRF9, ARAP1, TYK2, DOCK2, ITGAX, HLA-DRB3, TBXAS1, SLC43A2, DHX58, NCF1, GBP2, SIGLEC1, SIRPA, FERMT3,
GPR132, GPR84, AP5B1, ADORA2A, MGAT1, CD37, RPS6KA1, PILRA, OSCAR, CD274, SLAMF1, SQOR, ICAM1, KLF13, CD4, ADCY7, CORO1A, ARID5A, NFKBIE, LCP2, SPI1, NOD2, CD163, PTPN6, MAPKAPK2,
SLC2A6, CORO7, TCIRG1, ARHGAP30, RASSF5, GRN, PIK3CD, CCDC88B, AIF1, IL1RN, MMP19, ARRB2, TNFRSF14, RELB, PIM3, CCR5, NLRC5, STXBP2, NCF2, PLEKHO1, CRTC2, PIK3AP1, RUNX3, MX2, STAT5A,
IL4R, C5AR1, TFEB, ARHGEF2, PSAP, LILRB1, NRROS, PTK2B, LYN, SLC15A3, HLA-A, CD48, HCLS1, ARHGAP4, IFI30, MYO1G, LCP1, ARHGAP45, PRKCD, LITAF, PML, AOAH, TNIP1, VASP, STX11,
PLCB2, APOBR, C1QC, TICAM1, GNAI2, ADA2, GRAMD1A, SH3BP1, IRF5, CH507-9B2.1, CTSS, WAS, SIGLEC9, TNFAIP8, IRF1, LILRB3, TOM1, SMAP2, PIK3R5, STAT6, NFKB2, RASAL3, NFKB1, ARHGEF1, NCKAP1L,
CD53, TNFAIP2, ADAM8, HLA-DMB, TRAF1, C1QA, NCF1C, ADGRE2, IL10RA, SOCS1, PPM1M, HLA-DRB1, PLAUR, TLR2, GAK, SIPA1, RELT, CTSH, PARP10, MAN2B1, ARHGAP27, CSF1R, PFKFB3, TNFRSF1B, CYTH4,
LILRB2, TRIM25, MYO9B, RIN3, CD68, CYTH1, CD40, SBNO2, EFHD2, LILRB4, LGALS9, IRF7, HELZ2, RHOG, SOCS3, RNF19B, VAV1, TYMP, UNC93B1, MSC, DENND1C, OGFR, PARVG, TGFB1, ZC3H12A
